Organism: Schizosaccharomyces pombe
Source: Gene Ontology annotations
Aspect: biological process
Evidence codes: IBA biological aspect of ancestor

Genes annotated directly (1):
- mmm1 (ERMES complex subunit Mmm1): involved in, IBA

Further genes annotated to more specific terms (2):
neo1, SPOM_SPBC887.12

GO term: aminophospholipid transport
The directed movement of aminophospholipids into, out of or within a cell, or between cells, by means of some agent such as a transporter or pore. Aminophospholipids contain phosphoric acid as a mono- or diester and an amino (NH2) group.
Identifier: GO:0015917
Parent terms: is a phospholipid transport; is a nitrogen compound transport
Child terms with annotated genes: aminophospholipid translocation (2)
